Gene set: RANBP2
Species: Homo sapiens
Database: Harmonizome dataset NURSA Protein-Protein Interactions
Description: RAN binding protein 2. RAN is a small GTP-binding protein of the RAS superfamily that is associated with the nuclear membrane and is thought to control a variety of cellular functions through its interactions with other proteins. This gene encodes a very large RAN-binding protein that immunolocalizes to the nuclear pore complex. The protein is a giant scaffold and mosaic cyclophilin-related nucleoporin implicated in the Ran-GTPase cycle. The encoded protein directly interacts with the E2 enzyme UBC9 and strongly enhances SUMO1 transfer from UBC9 to the SUMO1 target SP100. These findings place sumoylation at the cytoplasmic filaments of the nuclear pore complex and suggest that, for some substrates, modification and nuclear import are linked events. This gene is partially duplicated in a gene cluster that lies in a hot spot for recombination on chromosome 2q. [provided by RefSeq, Jul 2008] (NCBI Entrez Gene Database, 5903)
Link: http://www.ncbi.nlm.nih.gov/gene/5903
Set type: interacting protein
Association: protein-protein associations by co-occurrence of proteins in complexes recovered using IP-MS
Measurement: protein complex by immuno-precipitation followed by mass spectrometry

Genes (2):
RGPD4, RGPD3
